Organism: Homo sapiens
Source: Harmonizome dataset PFOCR Pathway Figure Associations 2024
Set type: pathway
Association: protein-pathway associations extracted from figures in published literature
Measurement: association by literature curation

Genes (9):
- CTNNB1 (catenin beta 1)
- NLK (nemo like kinase)
- SKI (SKI proto-oncogene)
- SMAD1 (SMAD family member 1)
- SMAD4 (SMAD family member 4)
- SMAD5 (SMAD family member 5)
- SMAD6 (SMAD family member 6)
- SMAD7 (SMAD family member 7)
- XIAP (X-linked inhibitor of apoptosis)

Gene set: PMC2924553__F1
BMP signal transduction (Pathway Figure Optical Character Recognition, )
Study: PMC2924553
Link: https://pfocr.wikipathways.org/figures/PMC2924553__F1.html
